# RNA transport (GO:0050658)

Organism: Caenorhabditis elegans
Source: WormEnrichr library GO Biological Process AutoRIF
Set type: genes linked to the term through PubMed papers that mention both

Genes (142):
let-23, did-2, nekl-3, mttu-1, smf-1, rab-3, mtcu-1, rict-1, asm-3, dbl-1, C30H6.8, lit-1, glp-4, tbb-1, lars-1, hinf-1, spe-8, ced-2, ced-5, rei-1, rsd-3, atfs-1, flp-21, rab-5, tbc-10,
gck-1, slc-25A37, daf-12, mdt-28, rme-1, vps-33.1, hsf-1, COX1, cup-5, mdl-1, flcn-1, skn-1, pdr-1, wve-1, spe-4, mec-7, mlt-4, tgn-38, mrck-1, mev-1, usip-1, cacn-1, age-1, toca-1, fath-1,
kri-1, vbh-1, unc-50, cpl-1, cha-1, dlk-1, gst-14, pod-2, mafr-1, ccz-1, mtcu-2, fasn-1, tax-2, lin-10, par-6, hsp-1, snx-1, snx-3, sid-3, wago-1, nduf-7, daf-11, cgh-1, hal-3, aak-2,
tax-4, fpn-1.1, cnnm-5, tbb-2, misc-1, hgrs-1, rab-35, ego-2, acn-1, mec-12, set-25, pgp-11, mes-2, acc-1, unc-2, sart-3, hlh-30, cdc-42, nrde-3, let-502, sand-1, daf-2, erm-1, vps-33.2, lgg-2,
clh-1, sek-3, mlt-2, sid-1, daf-16, laf-1, ced-4, maf-1, isp-1, chup-1, sip-1, nekl-2, tba-1, rab-7, mml-1, rme-8, pmk-3, miro-1, vps-35, lig-4, mxl-2, trx-3, toca-2, lin-7, alfa-1,
cox-5B, K07C5.2, sir-2.1, lgg-1, alx-1, daf-18, mrp-4, noca-1, tba-2, mlt-3, lin-2, pitr-1, pkc-3, rme-4, tbc-2, ced-1, usp-50
